Organism: Homo sapiens
Source: MSigDB 2026.2.Hs, GO biological process

Members (15):
- ARRB2 (arrestin beta 2)
- C1QBP (complement C1q binding protein)
- CCR7 (C-C motif chemokine receptor 7)
- CMKLR1 (chemerin chemokine-like receptor 1)
- IL10 (interleukin 10)
- IRAK3 (interleukin 1 receptor associated kinase 3)
- JAK3 (Janus kinase 3)
- LILRA5 (leukocyte immunoglobulin like receptor A5)
- LILRB1 (leukocyte immunoglobulin like receptor B1)
- MEFV (MEFV innate immunity regulator, pyrin)
- MIR21 (microRNA 21)
- PIBF1 (progesterone immunomodulatory binding factor 1)
- SLAMF1 (signaling lymphocytic activation molecule family member 1)
- THBS1 (thrombospondin 1)
- TIGIT (T cell immunoreceptor with Ig and ITIM domains)

Gene set: GOBP_NEGATIVE_REGULATION_OF_INTERLEUKIN_12_PRODUCTION
negative regulation of interleukin-12 production
Exact source: GO:0032695
